GO term: choline dehydrogenase activity
Species: Xenopus laevis
Database: Gene Ontology annotations
Description: Catalysis of the reaction: A + choline = AH(2) + betaine aldehyde.
Identifier: GO:0008812
Parent terms: is a oxidoreductase activity, acting on CH-OH group of donors
Aspect: molecular function
Evidence codes: IEA electronic annotation

Genes annotated directly (1):
- chdh.L (choline dehydrogenase L homeolog): enables, IEA
